UDP biosynthetic process
Gallus gallus, Gene Ontology annotations

The chemical reactions and pathways resulting in the formation of UDP, uridine (5'-)diphosphate.

Identifier: GO:0006225
Synonyms: UDP anabolism; UDP biosynthesis; UDP formation; UDP synthesis
Parent terms: is a pyrimidine ribonucleoside diphosphate biosynthetic process; is a pyrimidine ribonucleotide biosynthetic process; is a UDP metabolic process
Aspect: biological process
Evidence codes: IBA biological aspect of ancestor; IEA electronic annotation

Genes annotated directly (4):
- AK9 (adenylate kinase 9): involved in, IBA
- CMPK1 (cytidine/uridine monophosphate kinase 1): involved in, IBA
- CAD (carbamoyl-phosphate synthetase 2, aspartate transcarbamylase, and dihydroorotase): involved in, IEA
- UMPS (uridine monophosphate synthetase): involved in, IEA
